microtubule cytoskeleton organization involved in establishment of planar polarity (GO:0090176)
Rattus norvegicus, miEAA, GO Annotations indirect mature

microRNAs (1):
rno-miR-139-5p
